substrate-dependent cell migration
Homo sapiens, miEAA, miRPathDB GO Biological process mature

microRNAs (3):
- hsa-miR-26a-5p
- hsa-miR-218-5p
- hsa-miR-1-3p
